WHIM syndrome
Homo sapiens, Orphanet rare diseases and associated genes

WHIM (warts, hypogammaglobulinemia, infections, and myelokathexis) syndrome is a congenital autosomal dominant immune deficiency characterized by abnormal retention of mature neutrophils in the bone marrow (myelokathexis) and occasional hypogammaglobulinemia, associated with an increased risk for bacterial infections and a susceptibility to human papillomavirus (HPV) induced lesions (cutaneous warts, genital dysplasia and invasive mucosal carcinoma).

Identifier: ORPHA:51636
Parent terms: is a Genetic immune deficiency with skin involvement; is a Genetic susceptibility to infections due to particular pathogens; is a Immune deficiency with skin involvement

Associated genes (1):
- CXCR4 (C-X-C motif chemokine receptor 4): disease-causing germline mutation(s) (gain of function), PMID:12692554
